microRNA: hsa-miR-188-5p
Species: Homo sapiens
Database: ENCORI (starBase), predicted sites supported by Argonaute CLIP-seq

Targets (888):
MAFG, CHURC1, LRATD2, EIF4A1, ZC3H7B, SLC25A37, TDRP, SON, GID4, STAT5B, ETS1, ANKRD12, SEMA4B, HCFC1, CCNF, LCP1, THUMPD1, RBFOX2, GNS, KLHL24, DPY19L1, ATXN1L, ZNF629, PRMT5, STRN4,
ARCN1, COQ9, ABLIM1, MRPL49, MAGI2, VEGFA, AP2B1, RALGAPB, SELENOF, HNRNPA2B1, PRDX3, EFNA4, ADIPOR2, SELENON, MTURN, PDE3B, FBXW7, MPZL2, LIN28B, RASAL2, SNN, KLF10, PTPDC1, MFSD1, ATXN2,
PSMD9, TMEM135, FAM53B, HACD3, GPN1, CADM4, ARID5B, KIF1B, HNRNPH2, ABLIM3, MBD1, TRMT44, CAAP1, SLC20A1, DERPC, CACUL1, PALM2AKAP2, KDM2A, TBCE, PTBP3, SERBP1, AGFG1, SRP9, TPM4, BRCC3,
FADS1, GNL3L, ZBTB4, MARCKS, HMGCS1, ZFYVE21, CRKL, ZDHHC22, ZNF33A, RBM39, ANKRD50, SLC1A4, TMEM123, ATRN, CALU, TGIF2, LAPTM4B, ARF6, OSBPL9, ID3, JRKL, SPINT2, ARHGAP5, TRIM71, PIP5K1C,
ETNK1, ZNF207, RILPL2, NRCAM, R3HDM1, EIF2AK2, ARHGAP35, CUX1, PTPRB, SDC1, CDCA3, SEL1L, IL6ST, TOB2, ST13, ZMYND8, AC093884.1, MGAT4A, TM9SF4, PNKD, RICTOR, B3GLCT, GATC, DLG2, EIF1,
PITPNM2, ACSL4, TMED7, NECTIN1, SLC44A2, HERPUD1, COX10, POC1B-GALNT4, HOXC11, CBX6, CDC50A, MIDEAS, USP31, MAVS, KDM7A, PSME3, TRAK1, UBXN2B, OGT, C22orf39, RAB12, CGN, NF2, NOP58, AIRIM,
SLC4A3, HIF1AN, KMT2D, FMNL3, EMP1, HNRNPDL, THAP11, KCTD15, TBC1D5, GALNT4, ANKRD17, ARHGAP12, LSM12, NONO, FOXN2, API5, PRMT6, PSMD10, ARFGEF3, DLG3, HEG1, BCL9L, CCDC186, SLC25A46, SEPTIN11,
ZBTB35, RO60, RIT1, NCDN, RNMT, VPS4B, GOLPH3, PHF3, GNA13, KLC2, TXLNA, CAVIN1, SIRPA, VPS36, SEC24C, UBE2G1, ARPC5L, GRK2, MAP4K5, UNKL, SCAMP1, ZNF226, PDIK1L, PKNOX2, PDPK1,
ARL8B, NRP2, RPS6KA3, WIPF2, LDLR, TRIAP1, UBN2, TMPPE, MORF4L1, NDST1, ATP6V1B2, CREB3L2, LPL, B4GALT3, NUP107, KHNYN, CNBP, NOTCH2, ZBTB44, AKT1S1, TPRG1L, ZNF134, CYBRD1, MDM2, PTPRF,
RAB11FIP5, PANK3, MRPS16, GALNT2, ERBB4, SNAP29, PAFAH1B1, HNRNPA3, HNRNPA0, CTH, PHACTR2, NIPSNAP2, CDV3, RBAK, AC010422.6, ATP2B4, H1-0, TRIM41, SYNCRIP, MFHAS1, TASOR, RIMOC1, ARRDC3, TBL1XR1, CTDSP2,
ALG1, FBXO25, PRKAA2, WASF3, PDCD10, EPN2, SMG1, DNAJC10, AGAP2, CXXC5, CLCN7, CHMP3, F11R, MAPK1IP1L, GLDN, CCND3, CLN6, ALDH5A1, LARP1, PPP6R3, IPO9, CXCL5, OTULINL, NXF1, GSE1,
TWSG1, HIRA, CREBBP, ATP6V1G1, CALM3, RYK, FAM168B, NPTX1, GRHL2, PIK3R1, RAD21, CALCOCO2, AP1S3, MTMR3, ZNF385B, NEMP1, TBL1X, ITPRIPL2, ZFAND1, IL18BP, RPRD1B, CDC73, AMMECR1, POLR2C, AMER2,
SOS1, RALGPS2, DCUN1D4, MAP3K9, LIPA, PURB, KITLG, EDEM1, UBR7, NPEPPS, ZFX, PNPLA3, PGP, SMCO4, GGCX, BAIAP2L1, AK2, AHCYL1, RASD1, GPNMB, VEZF1, NEBL, LRFN4, SUMO2, BCL9,
IQGAP1, ILF3, PTPN9, ARID3B, SKP1, PPP6R2, SOD2, SLC5A3, CRY2, SMG9, AGPAT5, KLF3, ACVR2B, PPP4R1, RP2, RSBN1, ANKRD52, CNOT6, DNAJB1, PLEKHA1, ADCYAP1R1, APPL1, DLST, P4HB, LRRC59,
PSMF1, MTX3, RNF19A, COX15, PAWR, LYPLA1, TANC2, BUB3, FRMD4A, KLF9, SLC1A2, PRP4K, VTI1B, SLFN5, SCN2A, STK40, STEAP3, DDX17, POLR2M, M6PR, ILK, MEF2C, ARMCX2, PTPN13, GRINA,
PHLPP2, CCT3, ELK4, CD47, SLC16A6, NRIP1, PIP4K2A, NSD2, GDE1, ATP6V1C1, MRAS, FLNA, TNRC6B, KIAA1958, BBC3, WDFY1, TAF5L, INO80D, RNF44, PITPNB, MMAB, AC069288.1, TRIM44, MBP, AL591806.2,
SNX8, TRAPPC6B, SUCLG2, NEIL2, GLRX5, ZYX, SNX18, CREBRF, CUL4B, CDC25B, AGRN, MBTD1, IDS, WDR6, SLC25A44, SIPA1L2, PPP2CA, ZNF543, DENND5A, VGLL3, SNTB2, PHF13, PPP1CC, PCDH19, AURKB,
KMT2C, C1orf174, CD46, ZBTB24, CHST15, CYRIB, DMBX1, TET1, VPS37C, PABIR2, AFG3L2, HOMER2, OCRL, CLCN3, SELENOM, QKI, SOS2, HPCAL1, FGFR1OP2, LAMP2, RETREG2, CD74, OTUD1, FAM47E-STBD1, NOVA1,
SMC2, UQCC1, LMBR1, DPYSL5, SUMO3, ABHD2, RBM4, DENND4B, SNRK, CPT1A, SLCO1A2, GAN, LATS2, PCM1, RAD23B, PVR, CTNND1, DNAJB4, AGPAT3, TACC1, TNFAIP3, RTL8C, SLC43A3, AP001931.2, SEMA4D,
COPZ1, AP1AR, IRS4, ABHD17B, CENPN, PITHD1, SENP3-EIF4A1, PCDH9, NECAP2, LETM1, MTMR9, TSPAN12, FAM234B, ZNF281, HYCC2, PSKH1, OCIAD1, GGCT, REEP4, MAP2K4, CNDP1, ITGAV, IGFBP5, PPP1R12C, SP1,
ABHD6, MRPL20, DDHD1, STX17, ANKLE2, SNPH, FBXL5, UBE2Z, AGTRAP, KCNIP2, ERBIN, DOP1A, MED22, H3-3B, MDK, TRAF3IP2, DGKE, SCD, UHRF1, TANC1, GABPA, ULBP1, ARHGAP18, FUBP3, PLXND1,
AKT1, TMX4, LIFR, ARK2N, PPM1F, ENSA, SMURF1, SEC24A, MKLN1, RAB14, TTLL4, ELOVL1, KIAA0319L, STXBP5, C1QL4, SOWAHC, GAREM1, STBD1, NUP43, RDH11, PPIL4, COPS7B, MRM2, DDHD2, ADRB1,
TMEM263, PDPR, RBM8A, SUZ12, COA4, MBNL1, TMED3, MACROH2A2, ATP1A2, SEC61A1, USP37, RPA2, LY6E, GIGYF2, GCOM1, GPATCH8, FAM53C, CBFB, GLYR1, CNNM3, GNAZ, LCOR, ARPC2, DDAH1, KAT7,
RSRC2, DYRK2, RNF122, PTEN, ZDHHC5, PLCG1, MAP1A, PNISR, TXNRD1, SPPL3, PPP2R5A, ZNF770, TAB3, DCTN4, CMPK1, XPO4, PLA2G15, SFXN1, YWHAG, SRSF7, PKD2, CDK6, SAPCD2, RABAC1, POGZ,
KLHL2, DST, ZNF362, GSTM3, SGTB, RETREG1, MICALL1, MAP2, ADGRA3, CWF19L1, TRPC1, MYPN, FOXO3, USP14, ZBTB34, RCL1, KEAP1, ACVR2A, RAP2C, DKK3, MAP3K2, FYTTD1, ELOVL4, CASP2, SCRG1,
CHUK, POMT2, PTCH1, SORT1, GK5, CD2AP, DENND1A, RANBP2, CDR2L, ZBTB10, ZBTB6, AURKA, SLITRK4, TPBG, CLASP1, BCCIP, KPNA1, AGAP1, GYS1, SMAD5, TOR2A, VGLL4, DRAM2, TICAM2, CD59,
STARD4, ATF3, RLF, RRAS2, MRPS27, PEX26, GOLGA1, TENT5A, IGF2BP2, FGD5, MCAM, GANAB, KPNA6, LHFPL2, AGFG2, USP47, RFX7, KPNB1, SNX27, MAN1B1, GATAD2A, NEK6, CCNJL, SLC6A6, ZNF395,
TMED7-TICAM2, ODC1, SMIM3, NDFIP1, ESR1, FN3KRP, TMCC1, IGF2BP1, PRKCE, FUT4, FCHSD2, SLC37A3, ACER2, ATXN7, GIPC1, CSNK1A1, CDH5, SPECC1L, FAM3C, ZCCHC8, ZDHHC2, NUAK1, RNF138, S1PR1, EXTL2,
TXNIP, ARL1, BSDC1, IER3IP1, NCOA4, POGK, POLR1C, UBE3A, DNAJB14, UFM1, MKX, CDK19, CUL5, ETS2, ASH1L, IBA57, PRKDC, MAGT1, SCARB1, MLLT6, OLA1, PUM2, UBE2V1, ASIC1, NAP1L1,
MFGE8, LAMTOR3, ZC3H4, ACTR2, AREL1, PML, SIGMAR1, TMTC3, GCC1, PIM2, CHL1, SRF, RCAN1, PRELID3B, XRCC2, ZNF518A, EPHA2, FGFBP3, TTC14, SELENOI, MTMR12, AAK1, STARD7, SARM1, DR1,
TSPAN14, DEF8, YWHAQ, CDK2AP1, SLC16A14, CDC42BPA, GPR107, NQO1, GTPBP2, ARHGEF39, LTO1, PTPN18, KCNH2, SUGP2, RNF144B, RNF217, RAB6B, EP300, TBC1D20, NALF2, USP22, YOD1, PAG1, PRKAA1, DSTYK,
MPZL1, COBLL1, ACSL3, TET2, ZMAT2, IRGQ, ZKSCAN1, PAFAH1B2, PTGES2, FZD4, CACNB4, ZNF490, KMT5C, YWHAZ, CHTF8, ENAH, NUDCD3, TMED9, RNF11, FKBP1A, PAN3, GUCY1A2, CPOX, AC244197.3, CLDN12,
TMBIM1, ALKBH8, SEL1L3, FYRD1, BEND4, EIF4B, CASP9, AGAP3, MEX3C, HIP1R, SLC7A1, SLC6A11, AXL, HAS3, CEMIP2, CNIH1, SF3B1, CDK5R1, TMCC3, UBE2R2, CHAC1, RPS16, TSPAN17, LIMCH1, HNF4A,
CHD3, SYPL1, XRCC5, DNAJB12, APLP2, DIRAS2, PPP1CB, ANKFY1, SLC71A2, CCND2, NR6A1, ACBD5, SUCO, PEDS1-UBE2V1, BRWD1, LPGAT1, KLF16, C6orf89, WDR26, TSC22D3, MIDN, TRAM2, GLB1, POLQ, EIF4EBP2,
EXTL3, RNF26, MLEC, TYW3, NSL1, FBXW2, TOP1, PLEKHH1, ONECUT2, COL12A1, ZSCAN29, FAM219B, GEMIN2, NARS1, GDAP1, NFE2L1, NBEAL2, CPA4, FNBP1, L3MBTL2, LEMD2, TIMP2, G3BP2, TSR1, MRPL42,
GPRC5A, ALDH3B2, EPHB2, FBXO11, CCNT2, RNF167, SLC30A7, ZBTB7A, CPEB3, ABL2, LMLN, AQP3, LAMC1
